# MP_AORTA_COARCTATION

Organism: Mus musculus
Source: MSigDB 2026.2.Mm, Mammalian Phenotype Ontology

a congenital focal constriction of the aorta most commonly found just distal to the origin of the left subclavian artery; the most commonly found form is juxtaductal coarctation, but it may occur at any point from the transverse arch to the iliac bifurcation

Members (13):
Brd2, Matr3, Chd7, Psph, Foxc1, B9d2, Baz1b, Atp2a2, Foxc2, Atp11a, Crim1, Smg9, Adamts3

Exact source: MP:0003387
